# copi

Organism: Homo sapiens
Source: Harmonizome dataset GeneRIF Biological Term Annotations
Set type: biological term
Association: gene-biological term associations from literature-supported statements describing functions of genes
Measurement: association by literature curation

Genes (27):
ARAP3, ARF1, ARFGAP1, ARFGAP2, ARFGAP3, ARFGEF1, ARFGEF2, BAG1, CCDC88A, COPA, COPB2, COPE, COPG1, DRD3, GABBR1, GBF1, GOSR1, GOSR2, HLA-DRB1, PLA1A, RAB1B, RAB6A, SACM1L, SCYL1, USO1,
WDR35, YWHAQ
